# R2AR

Organism: Caenorhabditis elegans
Source: WormBase anatomy annotations

Post-embryonic cell of pedigree V6R.papapaaa, male sensory rays, neuron, striated rootlet.

Genes expressed here (36):
- arl-13 (ADP-ribosylation factor-like protein 13B): WBPaper00024444
- arl-6 (ADP-ribosylation factor-like protein 6): WBPaper00024444
- bas-1 (Aromatic-L-amino-acid decarboxylase): uncertain, WBPaper00024422
- bbs-5 (BBSome complex member bbs-5): WBPaper00013451
- ceh-13 (Homeobox protein ceh-13): WBPaper00005911
- che-13 (Intraflagellar transport protein che-13): WBPaper00005786
- che-2 (WD_REPEATS_REGION domain-containing protein): WBPaper00003761
- chn-1 (E3 ubiquitin-protein ligase CHIP): uncertain, WBPaper00006537
- cho-1 (High-affinity choline transporter 1): WBPaper00049020
- crim-1 (Cysteine-rich motor neuron 1 protein;Cysteine-rich motor neuron 1 protein-like): WBPaper00031016
- dmd-3 (Doublesex- and mab-3-related transcription factor dmd-3): WBPaper00031953
- eat-20 (Abnormal pharyngeal pumping eat-20): WBPaper00003907
- eff-1 (Protein kinase domain-containing protein): uncertain, WBPaper00005122
- egl-2 (Potassium voltage-gated channel protein eag): uncertain, WBPaper00003771
- flp-18 (SVPGVLRF-amide 3): uncertain, WBPaper00024197
- flp-6 (QQDSEVEREMM): uncertain, WBPaper00024197
- gly-2 (Alpha-1,6-mannosylglycoprotein 6-beta-N-acetylglucosaminyltransferase): WBPaper00005377
- hsp-43 (SHSP domain-containing protein): uncertain, WBPaper00004387
- ida-1 (Receptor-type tyrosine-protein phosphatase-like ida-1): WBPaper00004433
- ins-2 (putative insulin-like peptide beta-type 2): WBPaper00004623
- ldb-1 (LIM domain-binding protein 1;LIM interaction domain-containing protein): WBPaper00004360
- lov-1 (Location of vulva defective 1): WBPaper00003680
- mab-20 (Semaphorin-2A): WBPaper00003939
- mab-21 (Protein male abnormal 21): WBPaper00004801
- mab-23 (DM domain-containing protein mab-23): WBPaper00005463
- mab-3 (Protein male abnormal 3): WBPaper00004324
- mec-6 (Mechanosensory abnormality protein 6): WBPaper00005591
- nhr-22 (Nuclear hormone receptor family member nhr-22): uncertain, WBPaper00006194
- osm-5 (Intraflagellar transport protein 88 homolog): WBPaper00004603
- pkd-2 (Polycystin-2): WBPaper00003680; WBPaper00004854; WBPaper00031505
- rcan-1 (Calcipressin-like protein): uncertain, WBPaper00005829
- sop-3 (Mediator complex subunit 1;Mediator of RNA polymerase II transcription subunit 1.1): WBPaper00004616
- unc-103 (Cyclic nucleotide-binding domain-containing protein;Potassium voltage-gated channel unc-103): uncertain, WBPaper00027020
- unc-130 (Forkhead box protein unc-130): WBPaper00004380
- unc-17 (Vesicular acetylcholine transporter unc-17): WBPaper00049020
- unc-18 (Acetylcholine regulator unc-18): uncertain, WBPaper00028400

Genes expressed here: WBPaper00024175 (4):
bbs-1, bbs-2, bbs-8, osm-12

Genes expressed here: uncertain, WBPaper00013489 (13):
- AH6.3 (uncharacterized protein)
- ceh-48 (One cut domain family member)
- cwp-4 (Coexpressed With Polycystins)
- twk-9 (Potassium channel domain-containing protein;TWiK family of potassium channels protein 9)
- cwp-3 (Coexpressed With Polycystins)
- srw-140 (G-protein coupled receptors family 1 profile domain-containing protein)
- tbb-4 (Tubulin beta-4 chain)
- egl-46 (Transcription factor egl-46)
- ces-2 (Transcription factor ces-2)
- hlh-10 (Helix-loop-helix protein 10)
- aptf-4 (Transcription factor aptf-4)
- cwp-2 (uncharacterized protein)
- cwp-1 (uncharacterized protein)

Identifier: WBbt:0004041
Synonyms: V6R.papapaaa
Parent terms: is a post-embryonic cell; is a R2A; part of ray 2 right
